Factor: MYBL1 (MYB proto-oncogene like 1)
Organism: Homo sapiens
Source: GTRD 20.06
Method: at least one ChIP-seq meta-cluster of the factor in the promoter, -1000 to +100 bp from the transcription start site

Bound genes (529):
ABCF1, AC004803.1, AC005609.2, AC007389.5, AC007563.2, AC007950.2, AC008555.3, AC009133.4, AC012485.1, AC078929.1, AC079385.2, AC083880.1, AC091544.2, AC092447.4, AC105137.2, AC137936.1, AC139493.2, ACIN1, ACY1, ADAM2, AGPAT5, AIMP2, AJUBA, AL121761.1, AL137856.1,
AL161756.1, AL162258.2, AL354707.1, AL391422.3, ALDOA, ALG2, ALYREF, AMN, ANAPC11, ANAPC5, ANKRD13C, ANKRD13C-DT, ANKRD19P, ANKRD36BP2, ANKRD7, ANP32E, AREL1, ARHGAP5, ARHGDIG, ARL4D, ARRDC1, ASB16-AS1, ATF7, ATF7-NPFF, ATM,
BICRAL, BLOC1S2, BMP4, BRIX1, BRMS1, BTBD10, C14orf119, C18orf54, C2CD3, C3orf85, C5orf58, CALN1, CAMK2D, CANX, CAPZA1, CBLL1, CBX3, CCDC66, CCDC97, CCND2, CCNT1, CCT2, CDC26, CDCA3, CDK4,
CDKN1B, CENPC, CENPF, CENPM, CEP192P1, CEP44, CERT1, CFTR, CHD1, CIC, CLDN4, CLDN7, CLOCK, CLXN, CNGA4, CNNM2, CNOT9, CNTD1, COA3, COQ8B, COX17, COX20, COX4I1, CROCCP2, CSTF3,
CSTF3-DT, CTDNEP1, CYP4X1, DCAF11, DCAF12, DCAF16, DCUN1D4, DDR1, DDX50, DEDD, DEDD2, DGKA, DHRS7B, DKKL1, DMRTC2, DPH6-DT, DTWD1, DUSP18, EEF1AKMT3, EID2, EIF2B2, EIF3B, EIF4G2, ELP5, EMC1,
ENPP3, ENSG00000159712, ENSG00000178636, ENSG00000180071, ENSG00000204860, ENSG00000223631, ENSG00000227540, ENSG00000227946, ENSG00000228144, ENSG00000228323, ENSG00000228327, ENSG00000228430, ENSG00000228782, ENSG00000233937, ENSG00000237057, ENSG00000239569, ENSG00000249898, ENSG00000250448, ENSG00000251279, ENSG00000255073, ENSG00000257512, ENSG00000258325, ENSG00000258457, ENSG00000259132, ENSG00000259591,
ENSG00000259943, ENSG00000260806, ENSG00000262302, ENSG00000265342, ENSG00000267559, ENSG00000267767, ENSG00000269037, ENSG00000269118, ENSG00000270607, ENSG00000271275, ENSG00000271853, ENSG00000272752, ENSG00000276958, ENSG00000277108, ENSG00000278678, ENSG00000279256, ENSG00000279865, ENSG00000280262, ENSG00000281855, ENSG00000283366, ENSG00000283511, ERC1, ERCC5, ERI2, ESR2,
ETAA1, EZH2, FADS2, FAM114A2, FAM216A, FAM227B, FBXO34, FBXO34-AS1, FBXO8, FCF1, FEN1, FKBP6, FMN1, FNTB, FXYD5, G3BP1, G3BP2, GADD45B, GDAP2, GDPD1, GNL3, GOPC, GOSR1, GPN3, GRB2,
GSTCD, GTF3C2, GTF3C2-AS2, H2AX, H2AZ2, H2AZ2-DT, H2BC6, H4C16, HADHA, HADHB, HDAC7, HENMT1, HEXB, HMGB3P22, HNRNPA1, HNRNPA2B1, HNRNPAB, HNRNPH3, HNRNPK, HNRNPUL1, HOXA10-AS, HOXD3, HSP90AB1, HSPA2, HSPA2-AS1,
HYLS1, IFT74, IFT74-AS1, IHO1, ILRUN-AS1, IMP4, INTS12, INTS2, ISG20, ITFG2, ITFG2-AS1, JCAD, JTB, JTB-DT, KASH5, KBTBD2, KIF9, KIFC1, KLHL22, KRT18, KRT18P55, KRT8, KSR2, LARP4, LCK,
LCLAT1, LCORL, LDAH, LDHAL6B, LETMD1, LIG1, LINC00654, LINC00904, LINC00933, LINC00941, LINC01206, LINC01409, LINC01794, LINC02367, LINC02475, LINC02610, LINC02965, LINC02983, LNP1, LOC100130612, LOC100652758, LOC101928053, LOC101928295, LOC105370532, LOC105372165,
LONRF3, LPXN, LRR1, LRRC46, LRSAM1, LTA4H, LUC7L2, LYPD4, LZTS2, MALAT1, MARCHF11, MARCHF9, MARS1, MAZ, MBD1, MCRS1, MED22, MED23, MEIOSIN, MEMO1, MGAT4D, MICOS13, MIR200CHG, MIR3913-1, MIR5188,
MIR584, MIR6821, MLH3, MORC1, MOV10, MPI, MRPL10, MRPL33, MRPS16, MRPS27, MSL2, MTERF1, MTPAP, MYADM, MYBL1, MYCBP2, MYG1, MYL6, MYL6B, MYO1E, MYO9A, NACA, NAV2, NBPF1, NCAPG,
NDUFS8, NECAP1, NEU3, NFIX, NKIRAS1, NME1, NME1-NME2, NOP2, NPAT, NR2C2AP, NRL, NUP155, OR6R1P, ORMDL1, PABIR1, PAN2, PAPOLA, PBK, PBRM1, PDE4A, PEX1, PFDN5, PGD, PHF5A, PIWIL1,
PKM, PLAA, PLAAT5, PMEL, PMS1, PMS2, PNPLA8, POLDIP3, POLG2, POLK, POLR2E, POLR3B, POM121L2, POP4, POP5, POTEF, POTEH, PPIE, PPM1E, PPP1R12A, PPP1R12A-AS1, PPP1R18, PPP1R2C, PPP3CA, PREPL,
PRPF4, PRRC2A, PSRC1, PTEN, PTGES3, PTPN13, PXN-AS1, QSOX1, RAB11A, RAB5B, RAD1, RAD52, RBM14, RBM14-RBM4, RBM34, RBM48, RCHY1, REXO2, REXO5, RFWD3, RFX2, RFX4, RGS9, RIMKLB, RMI1,
RN7SKP114, RNF121, RNU2-17P, RNU2-2, ROCK1P1, RPA3, RPL12, RPL15, RPL27A, RPL7A, RPLP0, RPS29, RPS6, RSBN1, SAC3D1, SASS6, SCAND3, SDR39U1, SEC61B, SEH1L, SENP8, SERF2, SGTB, SH3RF2, SH3TC2,
SH3TC2-DT, SHE, SLC25A35, SLC4A8, SLC4A8-AS1, SLC52A3, SLC7A6OS, SMARCA2, SMIM29-AS1, SNAPC3, SNHG15, SNHG29, SNHG8, SNORA24, SNORD24, SNRNP70, SNRPB, SNX8, SP1, SP8, SPAG17, SPATS2, SPPL3, SPRED1, SRSF10,
SRSF3, ST7L, STAG3L5P, STARD6, STAT1, STT3A, STT3A-AS1, STT3B, SULT1A1, SYCP1, SYNGAP1, SYNGR4, TDRD10, TFAP2A, THAP5, THAP6, TINAGL1, TLCD3B, TMBIM4, TMEM143, TMEM168, TMEM184A, TMEM248, TMEM258, TMPOP2,
TMTC2, TMUB2, TNS2, TNS2-AS1, TOB2, TOMM40, TOMM70, TPM3, TRIM50, TRIM59, TRIM59-IFT80, TRMT11, TRMT13, TTC41P, TZMP1, UBAP2, UBC, UBE2I, UBE2Q2P1, UBE2S, UCP2, UFSP1, USP3, USP42, USP5,
USP53, VMA22, VPS41, VTRNA1-2, WARS2, WARS2-AS1, WDR74, WDR89, XNDC1N, YWHAG, ZBED5, ZBED5-AS1, ZBTB32, ZBTB35, ZDHHC17, ZFP30, ZFP91, ZKSCAN3, ZMAT1, ZMPSTE24, ZNF224, ZNF526, ZNF561, ZNF561-AS1, ZNF683,
ZNF768, ZNF781, ZSCAN22, ZSWIM9
